Organism: Schizosaccharomyces pombe
Source: Gene Ontology annotations
Aspect: biological process
Evidence codes: EXP inferred from experiment

Genes annotated directly (1):
- cdc2 (cyclin-dependent protein kinase Cdk1/Cdc2): involved in, EXP (happens during mitotic metaphase; has input cdc18) PMID:9755169

Further genes annotated to more specific terms (10):
rum1 fzr2 mfr1 srw1 ofd1 fzr3 cig1 SPOM_SPAC9E9.04 tor2 slp1

GO term: positive regulation of protein catabolic process
Any process that activates or increases the frequency, rate or extent of the chemical reactions and pathways resulting in the breakdown of a protein by the destruction of the native, active configuration, with or without the hydrolysis of peptide bonds.
Identifier: GO:0045732
Synonyms: positive regulation of cellular protein breakdown; positive regulation of cellular protein catabolic process; positive regulation of cellular protein catabolism; positive regulation of cellular protein degradation; positive regulation of protein breakdown; positive regulation of protein catabolism
Parent terms: is a positive regulation of catabolic process; is a regulation of protein catabolic process; is a positive regulation of protein metabolic process
Regulates: positively regulates protein catabolic process
Child terms with annotated genes: positive regulation of proteasomal protein catabolic process (10); positive regulation of ubiquitin-dependent protein catabolic process (11)
